Organism: Bos taurus
Source: Gene Ontology annotations
Aspect: biological process
Evidence codes: IEA electronic annotation; ISS sequence or structural similarity

Genes annotated directly (4):
- DCAF13 (DDB1 and CUL4 associated factor 13): involved in, IEA
- SKA2 (spindle and kinetochore associated complex subunit 2): involved in, ISS
- SKA1 (spindle and kinetochore associated complex subunit 1): involved in, ISS
- SKA3 (spindle and kinetochore associated complex subunit 3): involved in, ISS

Further genes annotated to more specific terms (1):
NDC80

GO term: spindle assembly involved in female meiosis
The aggregation, arrangement and bonding together of a set of components to form the spindle during a meiotic cell cycle in females. An example of this is found in Drosophila melanogaster.
Identifier: GO:0007056
Parent terms: is a meiotic spindle assembly; part of female meiotic nuclear division
Child terms with annotated genes: spindle assembly involved in female meiosis I (1)
